# Dermatitis, Atopic

Organism: Homo sapiens
Source: DisGeNET, all sources
Class: Disease or Syndrome

Score 0.3 or more (37):
- IL13 (interleukin 13)
- IL4 (interleukin 4)
- TSLP (thymic stromal lymphopoietin)
- FLG (filaggrin)
- OVOL1 (ovo like transcriptional repressor 1)
- CARD11 (caspase recruitment domain family member 11)
- GLB1 (galactosidase beta 1)
- ZNF365 (zinc finger protein 365)
- IFNG (interferon gamma)
- IL1B (interleukin 1 beta)
- IL5 (interleukin 5)
- IL6 (interleukin 6)
- IL10 (interleukin 10)
- CCL17 (C-C motif chemokine ligand 17)
- CCL22 (C-C motif chemokine ligand 22)
- STAT6 (signal transducer and activator of transcription 6)
- IL33 (interleukin 33)
- IL31 (interleukin 31)
- CCL5 (C-C motif chemokine ligand 5)
- PPARA (peroxisome proliferator activated receptor alpha)
- CXCL10 (C-X-C motif chemokine ligand 10)
- CCL11 (C-C motif chemokine ligand 11)
- CCR3 (C-C motif chemokine receptor 3)
- S100A8 (S100 calcium binding protein A8)
- EMSY (EMSY transcriptional repressor, BRCA2 interacting)
- ACTL9 (actin like 9)
- CXCR3 (C-X-C motif chemokine receptor 3)
- MAPK8 (mitogen-activated protein kinase 8)
- SELE (selectin E)
- CCDC80 (coiled-coil domain containing 80)
- CCR5 (C-C motif chemokine receptor 5)
- IL18 (interleukin 18)
- CCL24 (C-C motif chemokine ligand 24)
- SLC11A1 (solute carrier family 11 member 1)
- VNN2 (vanin 2)
- VNN1 (vanin 1)
- IFNL3 (interferon lambda 3)

Score 0.1 to 0.3 (83):
TMEM79 ADAM17 SHARPIN TRPV3 CASP8 CTSE NFKBIA RELB TRAF3IP2 NFKBIZ STAT3 DOCK8 HLA-DRB1 RAD50 KIF3A IL6R TMEM232 PGM3 PRKRA IL18R1 AHR BRAF CAMP CCR4 F2RL1
HLA-B HSPA9 IL1A IL1R1 IL4R CXCL8 IL17A KCNJ11 MGMT PDE4A PTPRN2 TAC1 TCHH TLR2 TNF TNXB DDX39B CDK13 TNFRSF6B NR1I2 MFN2 POSTN TSBP1 SPINK5 IKZF3
MYT1L CLEC16A ANKRD11 IL22 SNHG32 PRKAG2 RTEL1 RNF111 RASIP1 PPP2R3C IFIH1 CHST8 PRR5L BLTP1 ZNF341 NEK9 EFHC1 XIRP2 PUS10 FAM177A1 PUDPP2 CCDST LINC00299 ZC3H12D MIR4435-2HG
ZGLP1 ATP6V1G2-DDX39B RTEL1-TNFRSF6B XIRP2-AS1 CHROMR TH2LCRR LINC00824 TSBP1-AS1

Score below 0.1, mostly text-mined (631):
IL9, KLK7, TLR4, FOXP3, IL23A, BDNF, CD14, CSF2, DEFB4A, IGHE, IL2, CLDN1, SLC52A1, MYDGF, IL25, HRNR, DEFB1, GSTP1, IL16, NGF, CCL18, TGFB1, HPGDS, IL31RA, MIR155,
DEFB4B, CASP1, CLDN7, GATA3, JAK1, MAPK1, RNASE3, S100A7, SERPINB4, CLEC10A, CCL27, MGLL, KLK5, SETBP1, DEFB103B, AQP3, EDN1, LRRC32, GSTM1, IL12RB1, MAS1, POMC, SERPINB3, CCL2, CCL3,
VEGFA, SOCS3, CABIN1, PART1, IL37, IL17C, IL19, HRH4, NLRP3, FLG2, FAS, CD28, CMA1, CRH, CTLA4, DPP4, EGF, EGFR, FOS, FOSB, NR3C1, GSTT1, HMGB1, ICAM1, IFNGR1,
IL2RA, ISG20, IVL, JAK2, JUN, JUNB, JUND, MIF, S100A9, CCL13, SLC6A4, SOAT1, SPRR3, SYK, VDR, VIP, TRPV1, TP63, TNFSF14, IL33R, TLR6, PTGDR2, TBX21, CD207, IL21,
RNASE7, SLCO6A1, NPNT, COL6A5, GSTK1, DEFB103A, LINC-ROR, ADSS2, ALDH1A1, ANXA6, APOC1, BCL3, CA2, CD1A, CD1C, CD40, CHGA, CHI3L1, CCR8, CNGB1, CLDN4, CX3CR1, CYP24A1, CYP27A1, DSG1,
EPHB2, FCER1A, MS4A2, FCER1G, FCER2, FLNB, FN1, GABPA, CCR10, CXCL1, CXCL2, HAS3, HLA-DOA, HMOX1, HNMT, IFNA1, IFNA13, IL1RN, IL9R, IL12B, IL13RA1, IL13RA2, IL15, IDO1, IRF2,
KIR2DS1, RPSA, LORICRIN, MBL2, ADAM11, CXCL9, MME, MYD88, NELL2, NFE2L2, NFKB1, NOS2, NOTCH1, NTRK1, OPRM1, PLA2G1B, PSEN2, PSMD7, PTGDR, PTGDS, PTGS2, RELA, RNASE2, S100A1, S100A11,
CCL7, CCL8, CCL20, CX3CL1, SELP, SMPD2, SPRR1A, ST2, STAT1, SYT1, TAP1, TBXA2R, TRBV20OR9-2, TGM3, TLR3, TP53, VCAM1, YWHAZ, CXCR4, USO1, SOCS1, TNFRSF14, KYNU, CLDN8, ARHGEF2,
IL32, RABEPK, LANCL1, CCL26, NXF1, EBNA1BP2, NLRP1, SEC14L2, HAVCR1, ICOS, TLR9, PACC1, ARHGEF40, NOD2, GORASP1, WNK1, ELOVL6, CARD14, ELOVL3, ORAI1, SESTD1, CLDN23, LELP1, PLB1, ARMH1,
LCE3B, LCE3C, NPSR1, MIR146A, MIR203A, H3P28, NAT2, ABO, ADA, ADM, ADRB2, AKT1, ALB, ALCAM, ALOX12B, ALOX15, AMELX, ANGPT2, ANXA1, FASLG, ASTN1, ALDH7A1, AZGP1, BACH1, BCL2,
BCL2A1, BLMH, BMX, C3, CALCA, CASP3, CD1D, CD86, TNFSF8, CD48, CD59, CD68, CD79A, CDKN1A, CETN1, CHRNA4, CCR6, LTB4R, COL6A2, COL6A3, CLDN3, CRABP2, CRHR1, CRK, CRP,
MAPK14, CSF1, CST6, CSTA, CTRL, CTSH, CTSL, CTSV, CUX1, CYMD, CYP1A1, CYP2D6, CYP27B1, CD55, NQO1, SARDH, DNMT1, DSC1, DUSP1, EGR2, ENO1, EPAS1, ERBB2, ESR1, ESRRB,
ETS1, FAP, FCGRT, FLT4, MTOR, ACKR1, GEM, GLI2, GLS, GPT, GRP, HCLS1, HIF1A, HLA-C, HLA-DQA1, HLA-DQB1, HSD11B1, HSPA4, HTR1A, HTR2A, TNC, IFNA2, JCHAIN, RBPJ, IL2RB,
IL6ST, IL7, CXCR2, IL10RA, IL10RB, IL12A, IL12RB2, IL15RA, ITGAM, ITK, JAK3, ANOS1, KIR3DL1, KLK1, KRT1, KRT10, KRT14, KRT16, KRT17, LBR, LCN2, LGALS1, LOXL2, LTA, LTB,
LTF, SMAD2, SMAD3, MAOB, MBP, MCC, KITLG, MMP9, MPO, MRC1, MT-CO1, MT-CO2, MTHFR, MUSK, NAP1L2, NEUROD1, NGFR, GNE, NOS1, NPY, NOTCH2, NPM1, NTF4, NTS, NTSR1,
OAS2, ORM1, OSM, PAEP, PCDH1, PDC, PDE4B, PDE4D, PDE7A, PDYN, PDZK1, PF4, PFDN4, PGD, ABCB1, SERPINA1, PI3, PIK3R1, PKP2, PLAU, PLAUR, PLCB3, PLG, PPARG, PPBP,
PPIA, PRSS3, KLK6, PTH, PTPN6, PTPRD, RAPSN, RASA1, RBP2, REL, RHCE, RORA, ROS1, RPE65, RPS20, S100B, SAA1, SAA2, SATB1, SRL, CCL1, CCL4, CCL23, SEA, SLC2A2,
SMPD1, SOD3, SOX9, SP1, STAT5A, STAT5B, TACR1, TAP2, TBCA, TCF3, TCN1, TGFA, TGM1, TIMP1, TLR1, TLR5, TNFAIP3, TNFRSF1A, TNFRSF1B, TPI1, TPT1, TWIST1, TNFRSF4, TYK2, TYR,
SCGB1A1, UVRAG, VEGFC, VIPR2, YWHAE, ZAP70, AIMP2, ARHGEF5, COLQ, NR0B2, PIAS1, KHSRP, AKR1C3, VAMP8, MARCO, TNFSF13, TNFSF12, TNFRSF18, IQGAP1, NRP1, TIMELESS, WASL, TRPA1, TNFSF18, ARTN,
PCSK7, XPR1, MSC, PDLIM7, CD163, TGM5, VAMP3, NHERF1, GRAP2, FADS2, ABCG2, CHST3, ADAMTS2, CLOCK, SOCS5, TOX, TBC1D4, TNFSF15, ABCB6, DNM1L, LRPPRC, EBI3, PDZK1IP1, TNIP1, TUBB4B,
NOD1, UBD, ANP32B, CXCL13, IFITM2, AHSA1, OGA, CYSLTR1, C1QL1, CKAP4, SLC27A4, KLK11, RAB31, PSIP1, IRAK3, ZNF652, TRIM32, FAF2, ICOSLG, SIRT1, CASP14, PLD3, PLXNB2, TFIP11, QPCT,
RNF19A, SOSTDC1, SH2B1, POLDIP2, NAT9, PHGDH, NPTN, SIGLEC7, NAAA, IL17B, RABGEF1, DESI1, SGSM3, FLVCR1, RGCC, PLA2G2E, CRNN, IL20, IL21R, TRAT1, PHF11, SDF4, CKLF, TNFRSF12A, EMCN,
ERAP1, UBASH3A, TREM1, ZDHHC13, UGT1A9, FEV, CDKAL1, MCUB, ITLN1, PRPF40A, FAR2, IL26, SELENOS, PSENEN, IL36G, RETN, LXN, SLURP1, KIDINS220, SRR, ERAP2, SEMA4A, CLEC7A, BCL11B, TRPM8,
TSLIG2, FA2H, LILRA6, EFHD2, CERS4, ADM2, WDR26, FLAD1, ADAM33, NPL, FIP1L1, CRISPLD2, TLCD3B, ITCH, FAR1, HAVCR2, UBASH3B, TIMD4, DMKN, FOXQ1, DCD, RPTN, RBM45, COL6A6, IL23R,
SLC35G1, CERS3, PLA2G4D, CXCL17, VSTM1, NLRP10, LINC01193, SBSN, SMIM10L2A, SPINK6, MIR10A, MIR125B1, MIR143, MIR21, MIR223, TNFSF12-TNFSF13, KPRP, MIR424, MIR483, SMIM10L2B, CCR2, TSL, TLX1NB, TRAP, LOC102723407,
LOC102723971, LOC102724971, LINC02210-CRHR1, SIRT1-AS, MTCO2P12, LINC02605

UMLS: C0011615
